Transcription factor: DUX4 (double homeobox 4)
Species: Homo sapiens
Database: ChEA3 tissue library, ovary
Content: genes co-expressed with the factor in samples of this tissue

Co-expressed genes (300):
RP11-192C21.1, GGT8P, MTATP6P7, KRTAP3-3, MC3R, KRTAP3-2, RP11-702F3.2, BACH2, KRTAP16-1, GPHB5, RP11-822E23.5, POU5F1P4, ST6GALNAC2P1, HM190170.1, MYLK4, CICP26, SMO, RP11-485B17.9, RTL8A, GRAMD1C, RP11-414C16.1, RP11-165N19.2, CCDC7, ZNF423, FP325331.1,
RP11-330H6.5, PPP2R2B, NPAP1P6, GATA1, DNAI4, TIMD4, KASH5, RP13-150K15.1, TOB2, AKAP8, ARIH1, TMEM145, RNF7P1, DENND2C, ANO8, WDR3, ZNF276, PRDX2P2, EVPL, NDUFAF4P1, EN2, OR51S1, RPL12P30, AC000374.1, APBB3,
AZU1P1, TBC1D4, RP11-486O13.3, MTND1P8, C1DP4, TRAF6P1, IGHV3-25, CFAP144P2, RP11-485M7.1, MTND5P27, RP11-46B11.2, TRIM63, RP11-341G5.2, PGAM1P12, GPR101, RPL7AP73, RPS10P20, PLA2G2C, RP11-312J18.5, DPRXP6, PGAM1P9, RP11-381E24.1, AL356585.1, AL356585.2, OR4A48P,
RP11-113A11.1, OR7E111P, RP11-757G14.3, BNIP3P27, TAF6, DDX11L9, RP11-369G6.2, GEMIN8P4, AL138479.3, AL365273.1, JAKMIP2, RP11-77K12.7, HNRNPA1P53, CAMK2N1, MEIG1, MAP1LC3BP1, BNIP3P37, RPAP1, IGLL3P, CTD-2102P23.1, PGAM1P10, PHB1P5, SIRPD, PHETA1, RP11-490H24.5,
ENPP7P12, AL135791.1, CPNE6, GCNT1P1, RP11-603B24.1, RP11-1G11.2, C9orf50, ASMT, RP11-52B19.10, DOK4, RP11-455G16.1, RP11-456J20.1, RP11-686D22.7, GAPDHP47, C11orf24, RP11-570L14.1, RP3-347M6.2, RP11-145E5.5, RP11-822E23.6, RP11-464D20.2, RP11-124D2.7, GNPDA2, SIRT2, ZNF705D, GAPDHP70,
FAM167A, CAV3, PGAM1P6, AC010240.2, LL0XNC01-116E7.5, CARM1LP, RP11-386M24.4, MARCHF3, RP11-446E24.4, CARD8, TREH, CBX1P2, HSPB6, FAM9A, RP11-229P13.27, RP11-474D14.2, NUDT7, FTLP14, RFX2, RP11-325E14.5, AC116050.1, MYL4, RP11-409C19.2, PNLIPP1, MTCO1P11,
RBM28, RP11-1099M24.7, MTATP6P24, RP11-313E19.1, POM121C, GGTLC2, LL0XNC01-16G2.1, GTF2IP11, CTC-518B2.8, RP1-95L4.2, AC092798.2, TBX19, RP13-582O9.6, CELP, CTD-2248H3.1, LMTK2, LNPEP, SUCLG2P4, KBTBD12, MTCO1P18, RP11-631M6.2, ATF4P3, VSX1, TEX9, POLR3GP1,
ARRB2, RP11-266I3.1, RP11-797H7.1, UBAC2, NBL1, AHCYP7, GAPDHP38, IFFO2, CDHR3, FABP5P11, TTF1, MTHFD2P1, GBA1LP, RP11-655B23.1, RPL5P13, AC067945.3, ZNF418, PLIN5, KLF4P1, UQCRFS1P3, MDS2, C9orf78, ASB11, KARS1P3, GGTLC3,
ABHD1, RP11-678L1.1, TAL1, PTMAP4, TRAV40, LEMD3, DNAH1, RP11-163E9.2, ABC13-47488600E17.1, RPL29P3, AC006116.27, TGFBR3, LCN1P1, NABP1, SALL4P5, AGRP, OR6W1P, ZNF660, IFI27L2, NDE1P2, CTBP2, CGREF1, DCAF1, ZBTB8OSP2, SGCA,
MTND4P1, RP11-791G16.2, MPZ, ANKLE2, CARINH, NOL6, LASP1NB, CTC-281F24.3, KCTD11, KRT37, CFAP73, TAS2R64P, TTLL9, HADHB, RP11-317B3.2, MACIR, USP17L15, RP3-375P9.2, COG7, YBX1P10, FAM8A6P, NADSYN1, AC092170.1, LIMD1, RP13-75G22.1,
GABRB2, HMGCLL1, STX16-NPEPL1, TBC1D3, KLHL32, ZNF454, NDUFAF3, SHOX2, GAPDHP55, AP000357.4, PNISR, TAF3, STAG3L2, BPIFB4, TMEM80, RHOBTB2, MRPS21P3, TBL1Y, NUDT22, TLE1, RWDD4P2, RP11-10L12.2, RP11-342F17.1, MTND5P25, TRAPPC6B,
NRG4, MDGA1, TMPRSS7, GPC2, CEP170B, ALDH5A1, TBC1D3C, ELOCP33, LINC00680, KLHL30, CTD-3006G17.2, TSLIG1, SPAG8, EIF4ENIF1, PDSS1P1, MRE11, ANXA2R, SPIN2A, UBE2MP1, SLC4A5, USB1, CTAGE3P, ZIC3, BRPF1, ZNF439
